GO term: keratan sulfate proteoglycan biosynthetic process
Species: Homo sapiens
Database: Gene Ontology annotations
Description: The chemical reactions and pathways resulting in the formation of keratan sulfate proteoglycans, which consist of a core protein linked to a keratan sulfate glycosaminoglycan. The keratan sulfate chain is composed of the repeating disaccharide unit beta-(1,4)-N-acetyl-D-glucosamine-beta-(1,3)-galactose, both of which can be sulfated. Keratan sulfate chains can be covalently linked either to an asparagine residue (N-linked) of the core protein via a high mannose oligasacccharide linker or to serine/threonine residues (O-linked) of the core protein via a core 2 type-linker.
Identifier: GO:0018146
Synonyms: keratan sulfate anabolism; keratan sulfate biosynthesis; keratan sulfate formation; keratan sulfate synthesis; keratan sulphate biosynthesis; keratan sulphate biosynthetic process
Parent terms: is a proteoglycan biosynthetic process; is a keratan sulfate proteoglycan metabolic process
Aspect: biological process
Evidence codes: IBA biological aspect of ancestor; IDA direct assay; IEA electronic annotation; IMP mutant phenotype; TAS traceable author statement

Genes annotated directly (4):
- B4GALT4 (beta-1,4-galactosyltransferase 4): involved in, IDA PMID:17690104; IMP PMID:32827291
- CHST1 (carbohydrate sulfotransferase 1): involved in, IDA PMID:17690104; IDA PMID:9405439; TAS
- CHST6 (carbohydrate sulfotransferase 6): involved in, IDA PMID:11278593; IDA PMID:17690104; TAS; IBA
- B3GNT7 (UDP-GlcNAc:betaGal beta-1,3-N-acetylglucosaminyltransferase 7): involved in, IDA PMID:14706853; IDA PMID:17690104; TAS; IBA; 1 more

Genes annotated directly: involved in, TAS (12):
B4GAT1, B3GNT2, ST3GAL1, ST3GAL2, B3GNT4, ST3GAL3, CHST3, ST3GAL4, CHST5, ST3GAL6, CHST2, B3GNT3
